Organism: Homo sapiens
Source: Alliance of Genome Resources disease annotations
Evidence codes: IAGP association of genotype and phenotype

Associated genes (1):
- CHRND (cholinergic receptor nicotinic delta subunit): implicated, IAGP

Disease: congenital myasthenic syndrome 3C
A congenital myasthenic syndrome characterized by autosomal recessive inheritance of postsynaptic neuromuscular junction defects, low amplitude of the miniature endplate potential and current, and early-onset muscle weakness that has material basis in compound heterozygous mutation in the CHRND gene on chromosome 2q37.
Identifier: DOID:0110664
Synonyms: CMS3C; congenital myasthenic syndrome 3C associated with acetylcholine receptor deficiency
Parent terms: is a autosomal recessive disease; is a congenital myasthenic syndrome
